PD155739
Homo sapiens, Probes & Drugs

Targets (4):
- CRBN (cereblon): biochemical pActivity 5.92
- IRAK1 (interleukin 1 receptor associated kinase 1): biochemical pActivity 5.25
- IRAK3 (interleukin 1 receptor associated kinase 3): cellular pActivity 8.2
- IRAK4 (interleukin 1 receptor associated kinase 4): biochemical pActivity 5.25
